Gene list: RCOR1_ENCODE
Species: Homo sapiens
Database: Enrichr library ENCODE and ChEA Consensus TFs from ChIP-X
Set type: target genes near binding peaks of a transcription factor in ChIP experiments

Genes (702):
ABCA3, ABCA7, ABCC4, ABTB2, ACAT2, ACOT7, ACOX3, ACVR2A, ACVR2B, ADCK5, ADD1, AIFM1, AIMP2, AK8, AKIRIN1, ALKBH2, ALKBH5, AMFR, ANKRD10, ANKRD13B, ANKRD40, ANKRD52, ANP32A, ANP32B, AP1S2,
AP2S1, APEX2, APPL2, ARF1, ARHGAP22, ARHGEF1, ARHGEF11, ARHGEF12, ARID1B, ARID3A, ARID5A, ARL2, ARMC7, ARPC1B, ARRB2, ARRDC1, ARV1, ATE1, ATF5, ATL2, ATP11B, ATP23, ATP6V0A1, ATP6V0C, ATP6V0E1,
ATP6V1G1, ATP6V1G2, ATP9B, ATXN2, AUP1, B4GALT7, BAP1, BCL2L13, BCL3, BEND3, BIRC6, BLOC1S5, BMPR1A, BNIP2, BNIP3, BRAF, BTF3L4, C2CD5, CAAP1, CABLES2, CALM2, CAPRIN1, CASKIN2, CASTOR1, CBFB,
CBL, CBLN3, CBX4, CCDC6, CCDC71, CCDC88A, CCNDBP1, CCNF, CCR10, CD2AP, CD320, CDC42SE1, CDC50A, CDKN1B, CENPH, CEP164, CEP350, CEP68, CEP70, CFAP20, CHCHD5, CHD1L, CHPF, CIB1, CIRSR,
CITED2, CLCC1, CLCF1, CLK4, CLPP, CMTM6, CNOT3, CNOT6, CNTNAP1, COMMD7, COPS6, COX6C, CPT1A, CREBBP, CRELD1, CRH, CRKL, CRLF3, CSRNP1, CTDSP1, CTDSP2, CTNNB1, CTPS1, CTPS2, CUL7,
CUX1, CXXC1, CYB5R3, CYFIP1, DCAF5, DCUN1D2, DCUN1D5, DDIT4, DDX11, DDX51, DECR2, DEGS1, DEK, DENND10, DIABLO, DISP2, DNAAF2, DNAJB1, DNAJB2, DNLZ, DNMT3A, DPF1, DPY19L4, DRG2, DSTN,
DUS3L, DUSP1, DUSP7, DUT, DVL2, DYNLL1, E2F5, EAF1, EBI3, ECSIT, EEF2K, EFR3A, EHBP1L1, EHD1, EI24, EIF2B4, EIF4E2, EIF5B, ELOVL5, EML3, EML4, ENO1, ERF, ERGIC1, ERH,
ERICH1, EZR, FAF1, FAHD1, FAM8A1, FANCA, FARSA, FBXO11, FBXO38, FGF18, FGFBP3, FHIP2B, FKBP1A, FLT3LG, FLVCR1, FLYWCH1, FNDC3A, FNIP1, FOS, FOXJ3, FOXN2, FOXP4, FRS3, FSCN1, FXYD5,
FYTTD1, FZD5, GAA, GABARAPL2, GADD45A, GALK1, GALNT10, GBA2, GCHFR, GDPGP1, GFI1B, GFOD1, GINM1, GIPC1, GIT1, GLO1, GLRX, GMCL1, GOLGA7, GPCPD1, GRAMD1A, GRHL1, GRK5, GRN, GSE1,
H2AZ1, HACD2, HAGH, HDAC6, HDGFL2, HEMK1, HEXIM1, HEY2, HHEX, HIVEP1, HMGA1, HNRNPL, HNRNPLL, HPS1, HPS4, HSP90AB1, HSPA4L, HTRA2, IER3, IFI30, IFNGR2, IFT140, IFT20, IL12A, IL4I1,
IL6R, IL6ST, INKA1, INO80C, INPP4A, INSR, IP6K1, IPPK, ISCA1, ISG20, ITFG1, IZUMO4, JAK2, JPT2, KAT2B, KAT7, KCTD11, KCTD20, KCTD5, KDM4B, KHNYN, KIAA0232, KIF1B, KIF23, KLHDC8B,
KLHL15, KLHL22, KLHL7, KNSTRN, L1CAM, LAMTOR2, LDB1, LEMD2, LEPROTL1, LGALS1, LHFPL5, LMO4, LNPEP, LONP1, LOXL3, LRRC41, LSM14A, LUC7L, LYSET, MAD2L1BP, MAFK, MAGI3, MAML1, MAML3, MAN2A1,
MANBAL, MAP1S, MAP3K14, MAP3K3, MAP3K4, MAP4K3, MAPK8IP3, MAPK9, MAST3, MATCAP1, MAZ, MBD1, MBTPS2, MCEE, MDM2, MEGF9, MEMO1, METTL17, METTL3, METTL6, MEX3B, MFSD12, MGAT4B, MICALL2, MIDN,
MIF4GD, MINK1, MIR3960, MIR484, MKKS, MLLT1, MLLT11, MMD, MOAP1, MOB2, MOB3A, MOB3B, MOB3C, MOB4, MPC1, MPHOSPH10, MPND, MPRIP, MRFAP1, MRPL1, MRPL34, MRPL38, MRPL39, MRPL58, MSI2,
MTCH1, MTERF4, MYCBP2, MYH9, MYL12A, MYL12B, N4BP1, N4BP3, NAA38, NCKAP1, NCOR2, NDE1, NDFIP1, NDRG3, NDST2, NDUFAB1, NDUFAF7, NDUFB10, NEDD4, NEK6, NEK9, NEURL3, NF1, NFAT5, NFKBIE,
NFKBIL1, NHERF1, NHP2, NIPAL3, NLRX1, NME3, NOC4L, NRARP, NRM, NRXN2, NTMT1, NUDT19, NUDT21, NUF2, NUP62, ODAD3, OGFOD1, OLA1, OSGIN1, PAK1IP1, PAK4, PANK2, PANK3, PARD6B, PARP14,
PARP3, PATZ1, PBX3, PCNX1, PCYOX1L, PDCL3, PDE8A, PDK1, PDPK1, PEX13, PGPEP1, PGRMC1, PGRMC2, PHF21A, PHF7, PHF8, PHKB, PHYH, PICALM, PICK1, PIGB, PIGV, PIM2, PITPNM1, PKM,
PKN1, PKNOX1, PLBD2, PLEKHH3, PLIN3, PLPBP, PMS2, PNPLA6, POLM, PPP1R14B, PPP1R21, PPP1R3F, PPP1R8, PPP1R9B, PPP2CA, PPP2R5D, PPP4C, PRKAB1, PRKCA, PRKCD, PRKCE, PRKCI, PRKCSH, PRPSAP1, PRPSAP2,
PSMB8, PSMC3IP, PTBP3, PTEN, PTK2, PTMA, PTPN1, PUF60, PUS10, PWWP2A, PXK, RAB11FIP1, RAB14, RAB35, RABEP1, RABEP2, RAC1, RALA, RALGPS1, RANBP9, RBBP7, RBM15B, RCBTB1, RCHY1, REL,
RELB, REPIN1, REST, RFX2, RFX7, RGP1, RGS9, RHBDF1, RHEB, RHOG, RHOQ, RMDN3, RNF19A, RNF24, RNF43, RNFT2, RNPEP, ROM1, RPL18A, RPL36, RPS25, RPS26, RRAGC, RRBP1, RREB1,
RRP9, SAMD1, SAR1B, SAT1, SCAP, SCD, SCRIB, SCRN3, SCRT2, SEC23B, SENP5, SERF2, SERTAD2, SFMBT1, SFT2D2, SH2B3, SH2D5, SH3GL1, SH3GLB2, SHMT1, SIRAL2, SIX5, SKIL, SLC16A6, SLC17A5,
SLC1A4, SLC20A2, SLC25A20, SLC25A23, SLC25A51, SLC35E4, SLC39A9, SLC43A2, SLC44A1, SLC9D1, SLMAP, SLX4IP, SMAD4, SMCHD1, SMIM15, SNAI1, SNN, SNORD104, SNX17, SNX9, SPECC1, SPEN, SPIRE2, SPRED1, SPTAN1,
SQSTM1, SRF, SRRD, SS18, SS18L2, SSBP2, SSH2, SSX2IP, ST6GALNAC4, STAG1, STAT3, STK38, STPG1, STX1A, SUSD6, SVBP, SYNJ1, SYNJ2, SYP, SYT11, SZRD1, TAF3, TBC1D15, TBC1D22B, TBC1D24,
TBC1D5, TBCC, TBL1X, TCEA1, TCF12, TCF3, TCIRG1, TCP11L1, TET2, TFB1M, TFE3, THAP6, TIPARP, TKT, TM7SF2, TM9SF3, TMEM120A, TMEM126A, TMEM179B, TMEM185B, TMEM198, TMEM217, TMEM222, TMEM243, TMEM51,
TMEM65, TMEM97, TMOD3, TNFAIP1, TNPO3, TOMM5, TOMM70, TP53BP2, TPGS1, TPM4, TRAF3IP2, TRAPPC4, TRAPPC8, TRAPPC9, TRIB1, TRIM25, TRIM5, TRIM59, TRIM65, TRIP10, TRMT13, TSEN54, TSPAN14, TST, TTC13,
TTC4, TTC7A, TUBGCP4, TUFM, TXNDC12, TXNDC15, TXNL4A, UBC, UBE2A, UBE2B, UBE2O, UBE2Q1, UBQLN4, UCP2, ULK1, UNC119, UNC93B1, UPP1, UQCR11, UQCRH, URB2, URGCP, USB1, USP12, USP31,
USP9X, USPL1, VAPA, VAPB, VDAC3, VEGFA, VGF, VOPP1, VPS13C, VPS37B, VPS37C, VPS37D, WASL, WBP4, WDR37, WDR43, WDR7, WEE1, WHAMM, XPO1, XRN2, YAE1, YAF2, YDJC, YJU2,
YPEL3, ZBTB14, ZBTB43, ZBTB7B, ZC3H12C, ZCCHC2, ZDHHC14, ZDHHC9, ZFHX2, ZMIZ1, ZNF205, ZNF282, ZNF319, ZNF335, ZNF367, ZNF395, ZNF598, ZNF646, ZNF668, ZNF706, ZNF740, ZNF768, ZNF821, ZNF839, ZNRF1,
ZSCAN29, ZSWIM6
